# cerebral cortex development (GO:0021987)

Organism: Homo sapiens
Source: miEAA, GO Annotations indirect mature

microRNAs (440):
hsa-let-7b-5p, hsa-let-7c-3p, hsa-let-7d-5p, hsa-let-7e-5p, hsa-let-7f-5p, hsa-miR-100-5p, hsa-miR-101-3p, hsa-miR-105-5p, hsa-miR-106a-3p, hsa-miR-106a-5p, hsa-miR-106b-5p, hsa-miR-107, hsa-miR-10a-5p, hsa-miR-10b-5p, hsa-miR-1193, hsa-miR-122-3p, hsa-miR-122-5p, hsa-miR-1227-3p, hsa-miR-1237-5p, hsa-miR-1238-3p, hsa-miR-124-3p, hsa-miR-1250-3p, hsa-miR-1253, hsa-miR-125a-3p, hsa-miR-125a-5p,
hsa-miR-125b-5p, hsa-miR-1260b, hsa-miR-1261, hsa-miR-127-5p, hsa-miR-1273h-3p, hsa-miR-1277-5p, hsa-miR-1279, hsa-miR-129-5p, hsa-miR-1296-3p, hsa-miR-130a-3p, hsa-miR-130b-3p, hsa-miR-132-3p, hsa-miR-1324, hsa-miR-135a-5p, hsa-miR-135b-5p, hsa-miR-136-5p, hsa-miR-140-3p, hsa-miR-142-3p, hsa-miR-142-5p, hsa-miR-143-3p, hsa-miR-145-3p, hsa-miR-145-5p, hsa-miR-1470, hsa-miR-148a-3p, hsa-miR-148b-3p,
hsa-miR-149-5p, hsa-miR-151a-3p, hsa-miR-152-3p, hsa-miR-1537-5p, hsa-miR-155-5p, hsa-miR-15a-5p, hsa-miR-15b-5p, hsa-miR-16-5p, hsa-miR-17-5p, hsa-miR-181a-5p, hsa-miR-181b-5p, hsa-miR-181c-5p, hsa-miR-181d-5p, hsa-miR-185-5p, hsa-miR-186-5p, hsa-miR-188-3p, hsa-miR-188-5p, hsa-miR-18a-3p, hsa-miR-18a-5p, hsa-miR-1908-5p, hsa-miR-190a-5p, hsa-miR-190b-5p, hsa-miR-192-5p, hsa-miR-193a-3p, hsa-miR-193b-3p,
hsa-miR-194-3p, hsa-miR-194-5p, hsa-miR-195-5p, hsa-miR-196a-5p, hsa-miR-197-3p, hsa-miR-1976, hsa-miR-19a-3p, hsa-miR-19b-3p, hsa-miR-200c-3p, hsa-miR-203a-3p, hsa-miR-204-5p, hsa-miR-20a-3p, hsa-miR-20a-5p, hsa-miR-20b-5p, hsa-miR-21-5p, hsa-miR-211-5p, hsa-miR-2115-3p, hsa-miR-2116-5p, hsa-miR-215-5p, hsa-miR-216b-3p, hsa-miR-218-5p, hsa-miR-22-3p, hsa-miR-22-5p, hsa-miR-221-3p, hsa-miR-222-3p,
hsa-miR-223-5p, hsa-miR-224-3p, hsa-miR-24-3p, hsa-miR-2467-3p, hsa-miR-25-3p, hsa-miR-26a-5p, hsa-miR-27a-3p, hsa-miR-27b-3p, hsa-miR-296-3p, hsa-miR-297, hsa-miR-29a-3p, hsa-miR-29a-5p, hsa-miR-29b-1-5p, hsa-miR-29b-3p, hsa-miR-29c-3p, hsa-miR-301a-3p, hsa-miR-301b-3p, hsa-miR-302a-3p, hsa-miR-302b-3p, hsa-miR-302c-3p, hsa-miR-302d-3p, hsa-miR-302e, hsa-miR-30a-5p, hsa-miR-30c-5p, hsa-miR-30e-5p,
hsa-miR-3119, hsa-miR-3121-5p, hsa-miR-3124-3p, hsa-miR-3126-5p, hsa-miR-3130-3p, hsa-miR-3133, hsa-miR-3135b, hsa-miR-3136-3p, hsa-miR-3156-3p, hsa-miR-3163, hsa-miR-3174, hsa-miR-3177-5p, hsa-miR-3180, hsa-miR-3180-3p, hsa-miR-3196, hsa-miR-32-3p, hsa-miR-32-5p, hsa-miR-323b-3p, hsa-miR-324-3p, hsa-miR-324-5p, hsa-miR-328-5p, hsa-miR-329-3p, hsa-miR-331-3p, hsa-miR-331-5p, hsa-miR-335-5p,
hsa-miR-339-5p, hsa-miR-342-3p, hsa-miR-345-3p, hsa-miR-34a-5p, hsa-miR-3609, hsa-miR-361-5p, hsa-miR-3613-3p, hsa-miR-362-3p, hsa-miR-3652, hsa-miR-3662, hsa-miR-3666, hsa-miR-3668, hsa-miR-3671, hsa-miR-3674, hsa-miR-3678-3p, hsa-miR-3679-3p, hsa-miR-3680-3p, hsa-miR-3684, hsa-miR-369-3p, hsa-miR-3692-3p, hsa-miR-370-3p, hsa-miR-3713, hsa-miR-372-3p, hsa-miR-373-3p, hsa-miR-374a-3p,
hsa-miR-374a-5p, hsa-miR-374b-5p, hsa-miR-374c-3p, hsa-miR-375-3p, hsa-miR-376c-3p, hsa-miR-377-3p, hsa-miR-378a-3p, hsa-miR-379-3p, hsa-miR-380-3p, hsa-miR-382-5p, hsa-miR-3921, hsa-miR-3922-5p, hsa-miR-3924, hsa-miR-3934-5p, hsa-miR-3941, hsa-miR-411-3p, hsa-miR-411-5p, hsa-miR-412-3p, hsa-miR-423-3p, hsa-miR-423-5p, hsa-miR-425-5p, hsa-miR-4255, hsa-miR-4270, hsa-miR-4276, hsa-miR-4284,
hsa-miR-4287, hsa-miR-4295, hsa-miR-4301, hsa-miR-4306, hsa-miR-4318, hsa-miR-4319, hsa-miR-432-3p, hsa-miR-432-5p, hsa-miR-4325, hsa-miR-433-3p, hsa-miR-4422, hsa-miR-4428, hsa-miR-4430, hsa-miR-4441, hsa-miR-4444, hsa-miR-4446-5p, hsa-miR-4450, hsa-miR-4469, hsa-miR-4471, hsa-miR-4488, hsa-miR-4495, hsa-miR-450b-5p, hsa-miR-452-5p, hsa-miR-4523, hsa-miR-4528,
hsa-miR-454-3p, hsa-miR-455-3p, hsa-miR-4637, hsa-miR-4639-3p, hsa-miR-4639-5p, hsa-miR-4644, hsa-miR-4653-5p, hsa-miR-4667-3p, hsa-miR-4668-3p, hsa-miR-4671-3p, hsa-miR-4677-5p, hsa-miR-4678, hsa-miR-4680-5p, hsa-miR-4685-3p, hsa-miR-4685-5p, hsa-miR-4691-5p, hsa-miR-4693-5p, hsa-miR-4694-3p, hsa-miR-4697-5p, hsa-miR-4699-3p, hsa-miR-4700-3p, hsa-miR-4706, hsa-miR-4708-3p, hsa-miR-4714-5p, hsa-miR-4718,
hsa-miR-4722-3p, hsa-miR-4724-3p, hsa-miR-4728-3p, hsa-miR-4732-3p, hsa-miR-4742-3p, hsa-miR-4749-5p, hsa-miR-4753-3p, hsa-miR-4753-5p, hsa-miR-4755-3p, hsa-miR-4755-5p, hsa-miR-4762-5p, hsa-miR-4769-3p, hsa-miR-4778-3p, hsa-miR-4789-3p, hsa-miR-4793-3p, hsa-miR-4796-3p, hsa-miR-483-3p, hsa-miR-491-5p, hsa-miR-496, hsa-miR-4999-5p, hsa-miR-5000-5p, hsa-miR-5001-3p, hsa-miR-5006-3p, hsa-miR-5006-5p, hsa-miR-500a-5p,
hsa-miR-501-3p, hsa-miR-501-5p, hsa-miR-502-3p, hsa-miR-504-3p, hsa-miR-507, hsa-miR-5094, hsa-miR-511-3p, hsa-miR-514a-5p, hsa-miR-5190, hsa-miR-5192, hsa-miR-5195-3p, hsa-miR-5197-3p, hsa-miR-519a-3p, hsa-miR-519b-3p, hsa-miR-519c-3p, hsa-miR-519d-3p, hsa-miR-520a-3p, hsa-miR-520a-5p, hsa-miR-520b-3p, hsa-miR-520c-3p, hsa-miR-520d-3p, hsa-miR-520d-5p, hsa-miR-520e-3p, hsa-miR-522-3p, hsa-miR-524-5p,
hsa-miR-525-5p, hsa-miR-526b-3p, hsa-miR-532-3p, hsa-miR-542-5p, hsa-miR-543, hsa-miR-548a-3p, hsa-miR-548aa, hsa-miR-548ac, hsa-miR-548ae-3p, hsa-miR-548ah-3p, hsa-miR-548ah-5p, hsa-miR-548aj-3p, hsa-miR-548am-3p, hsa-miR-548ap-3p, hsa-miR-548aq-3p, hsa-miR-548ar-3p, hsa-miR-548az-3p, hsa-miR-548bb-3p, hsa-miR-548d-3p, hsa-miR-548e-3p, hsa-miR-548e-5p, hsa-miR-548f-3p, hsa-miR-548h-3p, hsa-miR-548j-3p, hsa-miR-548p,
hsa-miR-548t-3p, hsa-miR-548u, hsa-miR-548x-3p, hsa-miR-548z, hsa-miR-557, hsa-miR-5571-5p, hsa-miR-5579-5p, hsa-miR-5582-3p, hsa-miR-5582-5p, hsa-miR-5590-3p, hsa-miR-567, hsa-miR-5680, hsa-miR-5683, hsa-miR-5692b, hsa-miR-5692c, hsa-miR-571, hsa-miR-581, hsa-miR-583, hsa-miR-584-5p, hsa-miR-592, hsa-miR-597-5p, hsa-miR-598-3p, hsa-miR-603, hsa-miR-607, hsa-miR-6073,
hsa-miR-6074, hsa-miR-6077, hsa-miR-6079, hsa-miR-6082, hsa-miR-615-3p, hsa-miR-616-3p, hsa-miR-630, hsa-miR-6499-3p, hsa-miR-6502-3p, hsa-miR-6509-5p, hsa-miR-6513-3p, hsa-miR-6516-5p, hsa-miR-652-3p, hsa-miR-663a, hsa-miR-663b, hsa-miR-668-3p, hsa-miR-670-3p, hsa-miR-670-5p, hsa-miR-671-5p, hsa-miR-6716-3p, hsa-miR-6727-3p, hsa-miR-6732-3p, hsa-miR-6749-3p, hsa-miR-6754-3p, hsa-miR-6754-5p,
hsa-miR-6760-5p, hsa-miR-6763-3p, hsa-miR-6771-3p, hsa-miR-6778-3p, hsa-miR-6784-5p, hsa-miR-6787-5p, hsa-miR-6791-3p, hsa-miR-6792-3p, hsa-miR-6795-3p, hsa-miR-6798-5p, hsa-miR-6809-3p, hsa-miR-6809-5p, hsa-miR-6816-5p, hsa-miR-6817-5p, hsa-miR-6826-3p, hsa-miR-6828-5p, hsa-miR-6829-3p, hsa-miR-6835-3p, hsa-miR-6836-3p, hsa-miR-6837-3p, hsa-miR-6837-5p, hsa-miR-6866-3p, hsa-miR-6867-3p, hsa-miR-6867-5p, hsa-miR-6873-5p,
hsa-miR-6875-5p, hsa-miR-6885-5p, hsa-miR-6887-3p, hsa-miR-7-5p, hsa-miR-7113-3p, hsa-miR-7113-5p, hsa-miR-7154-5p, hsa-miR-7155-3p, hsa-miR-7161-5p, hsa-miR-744-5p, hsa-miR-758-3p, hsa-miR-764, hsa-miR-767-5p, hsa-miR-769-3p, hsa-miR-769-5p, hsa-miR-770-5p, hsa-miR-7852-3p, hsa-miR-7853-5p, hsa-miR-8057, hsa-miR-8059, hsa-miR-8063, hsa-miR-8087, hsa-miR-8485, hsa-miR-873-5p, hsa-miR-877-3p,
hsa-miR-877-5p, hsa-miR-885-5p, hsa-miR-890, hsa-miR-892a, hsa-miR-9-5p, hsa-miR-92a-3p, hsa-miR-92b-3p, hsa-miR-92b-5p, hsa-miR-93-3p, hsa-miR-93-5p, hsa-miR-944, hsa-miR-95-5p, hsa-miR-98-5p, hsa-miR-99a-5p, hsa-miR-99b-5p
